microRNA set: Dcx
Species: Mus musculus
Database: miEAA, miRTarBase mature

microRNAs (17):
- mmu-miR-466d-3p
- mmu-miR-2183
- mmu-miR-181a-5p
- mmu-miR-134-5p
- mmu-miR-1943-5p
- mmu-miR-466a-3p
- mmu-miR-129-5p
- mmu-miR-211-5p
- mmu-miR-425-5p
- mmu-miR-340-5p
- mmu-miR-200a-3p
- mmu-miR-34b-5p
- mmu-miR-124-3p
- mmu-miR-29a-3p
- mmu-miR-200b-3p
- mmu-miR-128-3p
- mmu-miR-204-5p
